microRNA set: SAP30
Species: Homo sapiens
Database: miEAA, miRTarBase mature

microRNAs (10):
hsa-miR-335-3p, hsa-miR-4773, hsa-miR-215-5p, hsa-miR-513b-5p, hsa-miR-192-5p, hsa-miR-92a-3p, hsa-miR-212-3p, hsa-miR-125b-2-3p, hsa-miR-4457, hsa-miR-382-5p
